SJRH30
Homo sapiens, Harmonizome dataset GDSC Cell Line Gene Expression Profiles

disease: rhabdomyosarcoma (muscle primary) (Cell Line Ontology, CLO_0009030)

Set type: cell line
Association: gene-cell line associations by differential expression of gene across cell lines
Measurement: gene expression by microarray

High expression (370):
ZBTB39, GBF1, MYOD1, PITX3, CYP27B1, SH3BGR, USP46, ATP1A2, AKAP10, CDH15, RAPSN, RASL11B, FGF8, SHMT2, CTDSP2, NPM3, TEX261, EEF1AKMT3, NXPH4, SGCA, AGTR2, CELA2B, ZFYVE9, CDK4, EIF4E2,
NCOR2, CCNI, NCOR1, FUBP3, OS9, CSNK1D, BTRC, INHBE, SDC3, MORF4L2, NRTN, PRRC2B, MYOG, MARS1, GLI1, FLCN, USP22, ACTR1A, SCN4A, POLR2B, MYL6B, DUSP13B, CHRNA1, KCNJ5, TOLLIP,
MTNR1B, IGF2-AS, FLNC, SLC26A10P, CELA2A, AGAP2, ATPAF2, SNAI1, NCOA1, FCGBP, ACTC1, KCNS3, PRKACA, SCNN1D, AVIL, DDIT3, MYL4, DES, PRKAB2, RYR3, RABGAP1, VASH2, SPATS2L, MGC2889, CAV3,
TSPAN9, TIPIN, FGFR4, ELAC2, VIPR2, DTX3, SRPK3, KLHL29, SBF1, PTPRD, SYNPO2L, ATP2A1, HSPB7, PCBP4, COX10, MSTN, ZNF536, QKI, CIZ1, CA3, PTCH1, METTL1, PLAAT1, MED12, PACS2,
ASB1, TSPAN31, IGF2R, MAPK7, MYL11, EPN2, PIP4K2C, ZC3H15, CDC14B, YTHDF1, SPG7, MEST, CASP9, PGM5, LMTK1, OR10J1, FBXW4, NDUFB8, PEG3, IL17B, TNNI1, MAPKAPK2, TSFM, TOP3A, KLHL41,
WDR45B, PLEKHM2, DCUN1D2, CCT7, GRIK5, HHIPL2, MYL10, AFP, DNAJC11, NEB, RBM38, TNFRSF4, ADRA2C, POU4F1, HRC, EDN3, PITX2, GP6, TRIM62, OR1D2, ZNF556, GNAS, RARA, GPR153, ALPK3,
MRPS18C, CTTNBP2NL, DTNA, HSPA13, LTK, SDK2, TTN, CHST8, A4GALT, AGO1, PRR5, SGCG, MEOX1, ARHGAP35, SSTR3, GPN2, SPOCK2, NAT9, SPMAP2, ADCY2, PDLIM3, HS3ST3B1, OR7C1, ACVR2A, CKM,
SMPX, SNRNP200, NPPC, GPR31, SRSF6, PPP1R14B, MAP2K5, ATN1, BMP5, HIF1AN, OLIG2, TGFB3, TMX4, COPS3, CA5BP1, TLL2, USP47, BICDL1, PPRC1, FUT5, PDIA2, COL2A1, IGF2, DMD, IRAK3,
NTF3, WDR43, N4BP3, PIN1P1, RPS17, OR1G1, TOMM70, NOS1, GNG5, MEG3, NUDT9, IL36A, SUPT6H, EFHD2, NAA35, LARP6, ASTN2, YRDC, TMEM11, FLJ42627, DIDO1, SEPTIN11, WNT11, SCRN1, YIPF4,
SEC61A1, ZNF350, NR2E3, ARHGEF9, SMARCD3, GPR85, SMNDC1, PDLIM4, BMP8B, WDFY3, NOL9, FOXB1, COX7A2L, HNRNPK, ARFGAP1, YME1L1, FAM106A, TNNT1, MYBPC2, CHRNB3, ASXL2, STRN4, TWNK, MED22, SCAMP1,
ECE1, CDK11B, SEC24C, KLK13, SLC4A1, RAE1, HSPBP1, GABRR2, RGS16, ASS1, UBE2O, HYMAI, VIP, CHMP6, MMP11, SMARCA5, CPZ, PIPOX, SIRT2, TGIF2, CCND2, SOX9, PGF, MPRIP, BRD4,
YJU2B, SND1, RAD54L2, RAB1A, PYGM, PLEKHA4, HSPB2, PSMA7, DDX27, GTF2IRD1, CCDC70, MOS, FBXW11, TCF7L1, COL14A1, MED9, RUFY3, RBM23, SEMA6B, ZIM2, ESR2, DMWD, ZNF35, NAV2, SLC38A12,
ABAT, RAB11B, AKAP8L, ZNF75D, RYR1, SLC6A1, PPP6R2, SCN5A, MDFI, ZNF629, PKNOX2, DNAJA4, ALK, RBP1, CMTM8, SCN9A, MAPRE1, CD40LG, ARMCX5, NEDD8, MN1, OPRD1, ARHGAP6, FUT6, DSC1,
SPACA1, WNT5B, SIX2, IL22, TRAC, ENO3, AKAP6, BIN1, FMOD, MAP3K10, HIGD1B, UBE3C, PDCD11, PPIE, NRAP, ABL1, MAGEB1, TNNT2, DOC2B, OR10H2, RELN, PRL, CRIP2, CREB3L2, U2AF1,
SLC26A1, COPG2IT1, STYXL1, DOLPP1, DICER1, GRM6, RHOQ, SRPRB, DBT, CLCN4, CCR6, DRG2, PLAGL1, PLCG1, MTA1, NES, OSM, ZNF329, FKBP1B, SLC28A2

Low expression (146):
NTHL1 HLA-B GSTCD UTP18 ATAD2 PDCD6 LOC642236 MRS2 AP4M1 B3GNT1 SDHAP1 MRE11 LRRC20 MRPL11 FARS2 ABHD3 DCAF13 TMEM185B ENSA MTERF3 HLA-A GATB SPOP BAG4 H2AC25
GABARAPL2 ABCA5 KPNA4 RIPK1 ATP6V1C1 FUCA1 P4HTM NPFFR1 PON1 MALT1 SLC39A4 RBM34 KHNYN CLIC2 MARCHF6 PAOX PRIM2 HDAC9 SLC25A40 GCLC GMPS SOD1 ABHD11 JADE2 ARPC3
COX6C ECT2 SERPINI1 TOM1 COX4I1 ARPP19 GRAMD1C ALCAM EMC2 AP1G2 CCT5 CEP170B CDK9 SIGIRR CHORDC1 KITLG CNTN5 CNTN1 PDE8B EXOC2 HERC4 PGGT1B SIRT5 RHBDF2 CHD1L
PEX11A UQCRB GABRA2 SGK1 NCAM2 GM2A AGA NLRX1 OSBPL11 HLA-G EPHA1 SDHA RPS6KB1 PDCD6IP CFDP1 LDHA METTL16 NMI TKT ATP9A CPNE7 FDPS ASH2L RALBP1 SPIDR
FAH PMVK MRPS6 NDUFV2 TRIM14 GMNN UBA7 RGS10 FGF23 DALRD3 NCOA4 SENP7 PYCR3 HNRNPF ARFGEF1 CTSZ TMOD3 MEF2D TBCCD1 TSNAXIP1 DNM1L CAND1 THOC7 MGST3 ACBD4
HLA-C AARS1 NEK4 CRYBG1 DTWD1 GALT CETN2 FH ERP29 TNFAIP6 ATP5F1C CACYBP CCDC57 EPS15 IL1R1 GPX4 PCSK1N CYTH2 S100A4 TRAPPC8 SULT1C2
